# transporter complex

Organism: Homo sapiens
Source: Harmonizome dataset COMPARTMENTS Text-mining Protein Localization Evidence Scores
Set type: cellular component
Association: protein-cellular component associations from automated text-mining of biomedical literature
Measurement: association by text-mining

A protein complex facilitating transport of molecules (proteins, small molecules, nucleic acids) into, out of or within a cell, or between cells. (Gene Ontology, GO_1990351)

Genes (561):
CATSPER1, CATSPER2, CATSPER4, CATSPER3, LGI1, KCNU1, CNTNAP2, SLC9C1, CATSPERB, CATSPERG, CLCA1, CLCA2, CLCA4, KCNQ1, DNAH8, ABCC8, WNK1, KCNJ11, CFTR, GRIA4, GRIA1, GAD2, DPYSL5, KCNMA1, KCNE1,
SCN3A, UQCRFS1, TRPM5, INS, PKP2, KCNC1, KCNJ8, PNMA2, SCN8A, TRPM4, CLCN3, GRIK1, TRPM6, UQCRB, TRPM3, KCNJ12, SOX5, ABCC9, CLCNKB, KCNA1, CHRNA4, GLDN, ANO1, SOD2, KNG1,
CNTN2, CACNA2D3, UQCRQ, KCNJ1, UQCRC2, KCNT1, UQCR10, DPP6, CAT, ANK3, CACNA1G, SCNN1A, BCS1L, GUCY2C, NPR1, GLRA3, CLEC2B, TRPV6, CLCN2, P2RY2, TRPV5, SLC12A1, CACNA1S, CACNA2D2, GABBR1,
ST6GALNAC5, ADORA1, TTC19, CAMP, BEST1, TRPM7, CSN3, HTR3A, PTBP1, UNC80, EDN1, SLC12A3, UQCRC1, SOX9, LYRM7, MGAM, BSND, KCNJ2, ANO2, CYC1, PKD2, BEST4, SLC12A7, FES, DHODH,
BEST2, PKD1, NALCN, ITGA2, KCNN4, CLCN1, SCN4A, PAX4, GRIA2, CALM3, CALM2, CALM1, ADCY2, ATP12A, ATP4A, HVCN1, CLCN5, GCG, CLEC19A, NDUFA5, ANO10, BEST3, FOLR2, HIF1A, GRM1,
GLUD1, TNF, CDSN, SLC12A6, ANO9, SLC26A9, LRP4, FOLR1, CLCN6, GCK, CTH, TIMM9, NRK, ANO6, CEBPZ, KCNAB1, NHERF1, CLNS1A, GLRA1, AVP, TIMM13, PKD1L3, VIP, PKD2L1, HTR2C,
ABCB1, MIR210, ENSA, CYP2J2, GRIN2C, TTYH3, CLCNKA, KCNE2, SACK1H, FXYD1, PRKG1, MRPL40, HM13, SLC26A3, NALF2, TIMM10, TIMM8A, ST8SIA2, SP8, CLEC3A, ANO5, CACNA1A, RELN, RPIA, CLEC10A,
HADH, CASP3, TAFAZZIN, SLC26A7, CALCA, PDE5A, TIMM23, IL2RG, TSKU, NPPA, RHAG, GLI1, ANO4, CRYZ, ZDHHC8, REN, PRKG2, MIPEP, SDHB, LEP, ATP11A, TIMM22, GRIP1, FOXF2, DEGS2,
PSCA, CA4, CRYGD, SLC26A6, EDNRA, OR6B2, ANO7, PTGDS, NOC2L, GJA1, MBD5, SLC16A1, CHCHD4, TALDO1, JUN, OR2AG1, NHERF2, SGK1, KCNC4, TAC1, NOS3, DAG1, STC1, DCT, IL9,
CHD4, FGF14, CLCN7, TTYH1, HESX1, CS, MMP10, HADHA, LAMA2, GFER, CLCN4, NTS, TFAM, AMPH, ACO2, ANO3, ADO, STOML2, TBXA2R, ASIC1, GPR135, NDUFA1, DERL1, STX1A, EPHX2,
CA2, PDP1, WARS1, DPYSL2, PTGER3, SPATA21, KCNJ14, CAMK2G, SLC12A5, LEO1, HDAC5, CBS, KCNK1, GART, KCNA5, COQ2, ADRB2, COX6B1, KCNK5, AKT1, P2RY6, SDHC, ALPG, ALPL, ALPP,
KMT2A, FGF1, SLC25A51, PTCD2, PTGER2, SLC26A2, GZMB, A4GALT, EDN3, SLC8A1, KCNJ10, NDUFS4, PLA2G1B, TIMM50, MEF2C, GRIN2A, ATP5PO, KCNN2, VDAC1, TRPV1, FCGR1A, GAL, C1QTNF5, NPY, ENGASE,
PTGS2, PTGIR, RACK1, TIMM17A, AQP4, PSMA8, COQ9, NHERF4, PHF12, IL32, DECR1, LEPR, PTAFR, KCNC2, NPR2, TBXAS1, RNGTT, SRD5A2, VEGFA, COX4I2, PMPCB, MXD3, SOD1, HCN2, PTPN3,
CNGA2, SCO1, CCK, RTN4IP1, ACBD6, PSMA4, ACTBL2, SRY, CSN1S1, SDHD, COQ6, COQ3, COX10, NDUFB4, UQCC3, NDUFS8, COX4I1, ANXA4, COQ5, PRDX5, MRPL49, CYCS, OGDH, ROMO1, NDUFS3,
PDSS2, TPR, MRPS27, SAMHD1, PLEKHM3, GPX1, ALDH1L2, TOMM20, H2BC8, H2BC10, H2BC6, ARPP21, TOMM40, IMMT, IGLL5, SLC25A1, TMEM70, COQ8A, RIC8A, JDP2, BTD, SCO2, PPP1R14A, TEAD2, MTG1,
NDUFS7, SIRT3, GPX5, GPX4, CDH22, TUBB6, GPD2, CCDC62, NDUFA6, COX7C, ATP5F1A, MTSS1, FCF1, LAMB2, ATP5F1B, NDUFS2, CPLX1, UQCRH, MTRFR, GATB, UCP3, SDHAF1, TXNDC12, ACADS, PTCD3,
PTCD1, GPD1L, DHX9, ATP5IF1, ISCU, ATP6V1A, NQO1, HFE, CRK, SLC25A27, PSMA3, ADM2, ASIC2, FBXO44, EGLN1, CPT2, RGMA, CCT6A, BCHE, ACRBP, PON2, SEMA3D, GIP, BDH1, DLD,
DACT1, AKTIP, SLC2A2, ALAS2, ERP29, CACNA1C, DHFR, NPTX2, PSMA6, REV1, PGS1, PLSCR3, MFN2, QPCT, COQ4, ATP6V1H, MECP2, UCP2, LAD1, PDYN, SCNN1B, IDH2, FKBP1A, REV3L, GTF3C1,
HCRT, PSMA5, ETFB, PDZD2, FFAR1, HTR1A, GLDC, MAPK13, MAP2K3, MTRF1L, LINS1, NUBPL, NOX4, NDUFA12, MET, COX6A1, TXNDC9, ALAS1, KCNIP4, SDHA, ACOT7, SLC49A4, HLA-C, LDHA, FETUB,
UST, PSAT1, COX15, GPR176, MYL11, BAX, KCNJ5, COXFA4, CCL2, DNTT, CDKN1C, IKZF3, OPRM1, ELAC2, MTRF1, PKD1P6, SHMT1, PPARGC1A, CDO1, HLA-DOB, COX6C, ACHE, OXA1L, KCNK6, BACE1,
SURF1, SST, PLOD1, TRPA1, TRNAU1AP, PRDX2, PDE9A, HSPB1, PRODH, PSMA1, ANK1, COX7A1, HNF4A, HIF3A, NLRP12, FOS, HSPD1, GHRL, TXNRD2, TNNT2, P2RX2, KCNQ4, PTGFR, ADCYAP1, CELSR3,
KLHL17, FXYD3, GNAQ, CASP9, DPM1, SLC4A2, SLC2A1, WWP2, CREB1, DRD2, OXCT1, DMD, HDX, CFL1, ATP5MC3, INSR, GYG1, NPPC, TNFSF13B, CFAP410, SCNN1G, MT-ATP8, SIM2, SACS, SLC6A3,
TJP1, SLC6A7, IL13, OSTM1, GPER1, PLCG1, PTPRD, UBE3A, UBIAD1, MMP7, PYY
